Disease: major depressive disorder
Species: Rattus norvegicus
Database: Rat Genome Database disease ontology annotations
Description: A depressive disorder that is characterized by at least two weeks of loss of interest or pleasure in normally enjoyable activities or depressed mood along with additional cognitive or somatic impairments such as appetite or weight changes, sleep difficulties, psychomotor agitation or retardation, fatigue or loss of energy, diminished ability to think or concentrate, feelings of worthlessness or excessive guilt, and suicidality.
Identifier: DOID:1470
Synonyms: involutional depression; involutional melancholia; involutional paraphrenia; involutional paraphrenias; involutional psychoses; involutional psychosis
Parent terms: is a depressive disorder
Child terms with annotated genes: melancholic depression (7)
Evidence codes: IDA direct assay; IEP expression pattern; ISO sequence orthology; ISS sequence or structural similarity

Genes annotated directly (71):
- Il5 (interleukin 5): ISO PMID:22230487
- Cntnap2 (contactin associated protein 2): susceptibility, ISO PMID:23123147
- Fkbp5 (FKBP prolyl isomerase 5): ISO from CTD; ISO from ClinVar; ISO from OMIM | susceptibility, ISO PMID:20090668
- Apoa1 (apolipoprotein A1): susceptibility, IEP PMID:20580919
- Il10 (interleukin 10): ISO PMID:30734130
- Galr3 (galanin receptor 3): ISO from CTD PMID:27940914
- Ntrk2 (neurotrophic receptor tyrosine kinase 2): ISO PMID:19844206; ISO PMID:21223646 | severity, ISO PMID:20124106
- Hspa1b (heat shock protein family A (Hsp70) member 1B): ISO PMID:17428599
- Il3 (interleukin 3): ISO PMID:20479761
- Dusp1 (dual specificity phosphatase 1): ISO PMID:20953200
- Tac1 (tachykinin, precursor 1): ISO from CTD PMID:15845098
- Pten (phosphatase and tensin homolog): ISO PMID:12969265
- Tph2 (tryptophan hydroxylase 2): ISO from CTD; ISO PMID:19734157; ISO PMID:21182896 | susceptibility, ISO from OMIM
- Htr2c (5-hydroxytryptamine receptor 2C): treatment, IDA PMID:16005997
- Hspa1l (heat shock protein family A (Hsp70) member 1 like): ISO PMID:17428599
- Pdyn (prodynorphin): ISO PMID:24231353; ISO PMID:35271823
- Dgka (diacylglycerol kinase, alpha): ISO PMID:25226551
- Disc1 (DISC1 scaffold protein): ISO PMID:15657124 | susceptibility, ISO PMID:16959794
- Frem3 (FRAS1 related extracellular matrix 3): ISO from CTD PMID:26441752
- Adcy3 (adenylate cyclase 3): ISO PMID:21042317; ISO PMID:25226551; ISS from MouseDO
- Mpo (myeloperoxidase): ISO from CTD PMID:20471444
- Cadm1 (cell adhesion molecule 1): ISO PMID:25226551
- Htr1b (5-hydroxytryptamine receptor 1B): sexual dimorphism, ISO PMID:28923721 | susceptibility, ISO PMID:12496953
- Tlr7 (toll-like receptor 7): ISO PMID:25226551
- Gal (galanin and GMAP prepropeptide): ISO from CTD PMID:27940914
- Nr3c1 (nuclear receptor subfamily 3, group C, member 1): ISO PMID:18246526
- Apoa4 (apolipoprotein A4): IEP PMID:20580919
- Cat (catalase): ISO from CTD PMID:20471444
- Slc6a4 (solute carrier family 6 member 4): ISO from CTD PMID:16055263 | susceptibility, ISO PMID:19844206 | treatment, ISO PMID:12955294; ISO PMID:15812265; ISO PMID:24679990; 1 more
- Il2 (interleukin 2): ISO from CTD PMID:12635532
- Galr1 (galanin receptor 1): ISO from CTD PMID:27940914
- Sod2 (superoxide dismutase 2): ISO from CTD PMID:20471444
- Chrm2 (cholinergic receptor, muscarinic 2): ISO PMID:12116189; ISO PMID:19103464
- Crtc1 (CREB regulated transcription coactivator 1): ISS from MouseDO
- Ctnnd2 (catenin delta 2): susceptibility, ISO PMID:24256404
- Foxp2 (forkhead box P2): ISO PMID:22404659
- Nr4a1 (nuclear receptor subfamily 4, group A, member 1): ISO from CTD PMID:29175309
- Hspa1a (heat shock protein family A (Hsp70) member 1A): ISO PMID:17428599
- Mc1r (melanocortin 1 receptor): ISO PMID:21052032
- Il6 (interleukin 6): ISO PMID:30734130
- Calm2 (calmodulin 2): ISO PMID:22885997
- Psme1 (proteasome activator subunit 1): ISO PMID:25226551
- Reln (reelin): ISO from CTD PMID:11126396
- Nos1 (nitric oxide synthase 1): IEP PMID:25001963
- Marcks (myristoylated alanine rich protein kinase C substrate): ISO PMID:25226551
- Ifi44l (interferon-induced protein 44-like): ISO from CTD PMID:29175309
- Arrb1 (arrestin, beta 1): severity, ISO PMID:15514408
- Cacna1c (calcium voltage-gated channel subunit alpha1 C): ISO from CTD PMID:28696432
- Gad1 (glutamate decarboxylase 1): ISO from CTD PMID:15560956
- Gad2 (glutamate decarboxylase 2): ISO from CTD PMID:15560956
- Npy2r (neuropeptide Y receptor Y2): ISO PMID:27584037
- Tent5a (terminal nucleotidyltransferase 5A): ISO PMID:25226551
- Atosb (atos homolog B): ISO PMID:25226551
- Isg15 (ISG15 ubiquitin-like modifier): ISO from CTD PMID:29175309
- Gata1 (GATA binding protein 1): ISO PMID:22885997
- Bdnf (brain-derived neurotrophic factor): ISO PMID:21803060
- Chrnb3 (cholinergic receptor nicotinic beta 3 subunit): ISO PMID:28420875
- Edn1 (endothelin 1): ISO from CTD PMID:29175309
- Pawr (pro-apoptotic WT1 regulator): ISO PMID:20067857
- Syn1 (synapsin I): ISO PMID:22885997
- Xdh (xanthine dehydrogenase): ISO from CTD PMID:20471444
- Raph1 (Ras association (RalGDS/AF-6) and pleckstrin homology domains 1): ISO PMID:25226551
- Htr2a (5-hydroxytryptamine receptor 2A): ISO from CTD | susceptibility, ISO from OMIM
- Ca1 (carbonic anhydrase 1): ISS from MouseDO
- Cyp2d4 (cytochrome P450, family 2, subfamily d, polypeptide 4): treatment, ISO PMID:34117140
- Nrg1 (neuregulin 1): ISO PMID:29295823
- Med12 (mediator complex subunit 12): ISO PMID:12216017
- Crhr1 (corticotropin releasing hormone receptor 1): ISO from CTD PMID:23529111
- Galr2 (galanin receptor 2): ISO from CTD PMID:27940914
- Slc5a7 (solute carrier family 5 member 7): ISO PMID:28420875
- Eif4b (eukaryotic translation initiation factor 4B): ISO PMID:21635931

Shown not to apply (3):
- Foxp2 : no association, ISO PMID:22404659
- Slc6a4 : no association, ISO PMID:12872203
- Tph2 : no association, ISO PMID:17251907

Further genes annotated to more specific terms (4):
Gabrd, Hap1, Morc1, Tph1
